Functional disorders of bladder
Homo sapiens, Enrichr library PheWeb 2019

Set type: genes mapped to variants associated with a trait
Resource: http://pheweb.sph.umich.edu/

Genes (13):
- AKR1D1 (aldo-keto reductase family 1 member D1)
- CACNA1A (calcium voltage-gated channel subunit alpha1 A)
- CAP2 (cyclase associated actin cytoskeleton regulatory protein 2)
- EFL1 (elongation factor like GTPase 1)
- GNG7 (G protein subunit gamma 7)
- MDFI (MyoD family inhibitor)
- PHF21A (PHD finger protein 21A)
- PRKCE (protein kinase C epsilon)
- RHCG (Rh family C glycoprotein)
- TACC2 (transforming acidic coiled-coil containing protein 2)
- TOM1L1 (target of myb1 like 1 membrane trafficking protein)
- ZMAT4 (zinc finger matrin-type 4)
- ZNF217 (zinc finger protein 217)
